LHX3
Mus musculus, Enrichr library JASPAR PWM Mouse 2025

Set type: genes with a predicted binding motif of a transcription factor near the promoter
Resource: https://jaspar.elixir.no/

Genes (2500):
A3galt2, Aadac, Aadacl2, Aadacl4, Aars2, Aass, Abca6, Abcb1b, Abcb5, Abcc1, Abcc12, Abcc9, Abcd4, Abhd13, Abhd5, Abi2, Abl2, Abraxas2, Acaca, Acad9, Acadl, Acbd5, Accsl, Ace2, Ccr9,
Ackr4, Acod1, Acot4, Acot6, Acp3, ACSM2B, Acsm4, Actl6a, Actl6b, Actr5, Actr8, Adam10, Adam20, Adam21, Adam28, Adam9, Adamts9, Adar, Adat3, Adcy10, Adcy8, Adcyap1, Add3, Adgb, Adgrb3,
Adgrf5, Adgrg4, Adgrg7, Adgrl1, Adgrl3, Adh7, Adora3, Adra1b, Aebp2, Aff4, Afm, Agap2, Agbl2, Agbl3, Agbl4, Agk, Agmo, Agxt, Ahcyl2, Ahsp, Aif1, Ak2, Akap10, Akap17a, Akr1b1,
Akr1b10, Akr1e1, Akt2, Alas2, Aldh3b2, Aldh4a1, Alkbh1, Alkbh8, Alms1, Aloxe3, Alyref, Ambn, Amelx, Amtn, Anapc15, Anapc7, Angel2, Angptl1, Angptl3, Angptl7, Ank, Ankle1, Ankrd22, Ankrd31, Ankrd37,
Ankrd40, Ankrd44, Ankrd49, Anks4b, Ano3, Anp32a, Anp32b, Anxa10, Anxa7, Anxa9, Aoah, Ap1b1, Ap1g1, Ap3b2, Ap3m2, Ap4e1, Ap4s1, Apba3, Apcs, Apobec1, Apobec2, Apol7a, Appl2, Aqp4, Arap2,
Areg, Arf4, Arfgef2, Arfgef3, Arg2, Arhgap28, Arhgap9, Arhgef16, Arhgef2, Arhgef33, Arl11, Arl13a, Arl14ep, ARL17B, Arl8b, Arl9, Armcx1, Armh1, Armh2, Arpc1b, Arpc5, Arsa, Art5, Artn, Asb11,
Asb12, Asb4, Ascl4, Asdurf, Ash2l, Asic5, Aspa, Astl, Asz1, Atad1, Atad2b, Atat1, Atf6b, Atoh7, Atp11c, Atp13a4, Atp2b4, Atp5f1a, ATP5MGL, Atp6ap2, Atp6v1e1, Atp6v1h, Aurkaip1, Aurkb, Aven,
Awat2, B2m, B3galt2, B3galt9, B3glct, B4gat1, Baat, Bace1, Bace2, Banp, Bbs1, Bbs4, Bckdhb, Bckdk, Bcl11b, Bcl2a1a, Bcl2l15, Bcl6, Bclaf3, Bco2, Bdp1, Bex4, Bhlhe41, Bloc1s3, Bltp1,
Bmp5, Bms1, Bmx, BOD1L2, Bok, Borcs7, Bpifa1, Bpifb3, Bpnt1, Brcc3, Brd3, Brd8, Brdt, Bri3bp, Brinp3, Brms1l, Brs3, Btla, Bub1, Bub3, C1d, C1ql2, C1qtnf1, C1QTNF9B, C1rl,
C1s1, C3ar1, C4bp, C8a, Cabin1, Cables1, Cabs1, Cabyr, Cacna1d, Cacna1e, Cacnb3, Cadm1, Calb1, Calhm5, Caln1, Capn9, Capza1, Cpb2, Cpb1, Casp1, Casp12, Casp8ap2, Casp9, Catsperb, Catspere1, Cav3,
Cavin4, Cblif, Cbr4, Ccdc107, Ccdc125, Ccdc169, Ccdc172, Ccdc178, Ccdc181, Ccdc184, Ccdc188, Ccdc192, Ccdc201, Ccdc3, Ccdc32, Ccdc33, Ccdc42, Ccdc57, Ccdc73, CCL21, CCL23, Ccm2l, Ccn5, Ccn6, Ccnb1ip1,
Ccnb3, Ccnc, Ccndbp1, Ccnt1, Ccr3, Ccr5, CCZ1B, Cd163, Cd200r1, Cd209b, Cd247, Cd24a, Cd28, Cd300lf, Cd300lg, Cd40lg, Cd59a, Cdc25a, Cdc5l, Cdca8, Cdh10, Cdh12, Cdh18, Cdh19, Cdhr1,
Cdk18, Cdk2ap1, Cdk8, Cdkal1, Cdr2, Ceacam18, CEACAM21, Cela3a, Celf1, Cenpl, Cep128, Cep250, Cep295, Cep57, Cep78, Cercam, Cert1, Ces1g, CES2, Cfap126, Cfap206, Cfap20dc, Cfap210, Cfap251, Cfap263,
Cfap52, Cfhr1, Cflar, Cgas, Cgrrf1, Chac2, Chaf1a, Champ1, Chchd2, Chchd4, Chchd5, Chct1, Chd9, Chga, Chia1, Chic1, Chodl, Chordc1, Chrm2, Chrna5, Chrnd, Churc1, CHURC1-FNTB, Cimip1, Ckap2,
Ckmt2, CLCA4, Clcc1, Cldn10, Cldn16, Cldn20, CLDN34, Clec12a, Clec16a, Clec1b, Clec2d, CLEC4C, Clec9a, Clhc1, Clint1, Clk4, Clrn1, Clrn2, Clvs1, Cmc4, Cmklr1, Cmtm6, Cmtr1, Cmtr2, Cnbd1,
Cndp1, Cnga1, Cngb3, Cnnm1, Cnot10, Cnot6, Cnrip1, Cntn3, CNTNAP3C, Coa6, Coasy, Cog3, Cog8, Coil, Col13a1, Col1a2, Commd3, Commd5, Copa, Copb1, Cops2, Cops3, Cops6, Cops8, Copz1,
Coq2, Coq6, Cox15, Cox16, Cox5a, Cox7a2l, Cox7b2, Cp, Cpa2, Cpa4, Cplane2, Cpne2, Cpne4, Cpne8, Cpsf6, Cpvl, Cpxcr1, Cradd, Crebzf, Cripto, Crisp1, Crisp2, Crisp3, Crispld1, Crnkl1,
Crygc, Csf3r, Csmd3, Csn1s1, Csta1, Cstf2t, CT45A10, CTAG1B, CTAGE9, Ctbs, Ctnnb1, Ctnnbip1, Ctnnd1, Ctps2, Ctr9, Ctse, Ctso, Cubn, Cul1, Cul2, Cul5, Cul9, Cutc, Cwc22, Cwf19l1,
Cwf19l2, Cxcl10, Cxcl3, Cxcr5, Cyb5a, Cyfip1, Cylc1, Cylc2, CYP2A7, CYP2F1, CYP3A5, Cyp4b1, CYP4F12, CYP4F2, CYP4F8, Cyp7a1, D130043K22Rik, Dars1, Dars2, Daw1, Dbnl, Dbr1, Dcaf11, Dcbld1, Dcbld2,
Dcn, Dctn2, Dctn3, Dctn4, Dcun1d1, Ddb2, Ddc, Ddi1, Ddi2, Ddx1, Ddx27, Ddx3y, Ddx54, Ddx56, Ddx59, Defa6, DEFB105B, DEFB107A, DEFB110, DEFB113, DEFB116, DEFB121, DEFB124, DEFB135, DEFB136,
Denr, Depdc1b, Derl1, Desi2, Dgat2l6, Dgkb, Dhrs7c, Dhrs9, Dhx16, Dhx29, Dhx32, Dipk1c, Diras2, Dis3, Dkk1, Dlc1, Dlgap1, Dlx6, Dmac2, Dmd, Dmtf1, Dna2, Dnaaf10, Dnah12, Dnah14,
DNAH7, Dnah8, Dnai2, Dnai3, Dnai7, Dnajc10, Dnajc17, Dnajc18, Dnpep, Dnph1, Dnttip2, Dohh, Dop1a, Dot1l, Dpep2, Dpep2nb, Dpp6, Dpp8, Dppa3, Dpy30, Dr1, Dram1, Drc11l, Drc12, Drc2,
Drc8, Dscam, Dsg1a, Dsg4, Dspp, Dthd1, Dtwd1, Dtymk, Dusp19, Dusp21, Dusp28, Dync1i2, Dynlrb1, Dynlt2b, Dynlt5, Dytn, E2f2, Ear3, Ebpl, Ecd, Edn2, Eef2k, Efcab10, Efcab14, Efcab5,
Efemp2, Egr1, Eid2, Eid2b, Eif1ax, Eif3f, Eif3k, Eif4a2, Eif4a3, Eif4ebp3, Eif4g1, Elane, Elapor2, Elmo2, Emb, Emc2, Eme1, Emilin1, Eml1, Eml6, Enam, Enc1, Endod1, Endog, Enkur,
Enpp3, Enpp6, Entpd4, Eomes, Epc2, Epcip, Epg5, Epgn, Epha3, Ephx4, Eppin, Eps8, Epyc, Eqtn, Erap1, Ercc5, Ercc6, Ercc6l, Eri2, Eri3, Erlec1, Ermap, Ermn, Erp27, Errfi1,
Esr1, Etv3, Eva1c, Evi2a, Evi2b, Evi5, Exoc1, Eya1, Eya3, F13b, F8a, F9, Fabp2, Fabp5, Fabp9, Faf2, Faim, Fam117b, Fam149b, Fam151b, FAM156A, Fam161b, Fam170a, Fam171a1, Fam171b,
Fam174b, Fam204a, Fam220a, Fam222b, Fam227b, Fam241a, Fam32a, Fam50b, FAM90A19, FAM9B, Fanci, Far2, Fastkd3, Fate1, Faxdc2, Fbln7, Fbn1, Fbxl13, Fbxl2, Fbxl4, Fbxo10, Fbxo17, Fbxo34, Fbxo4, Fbxo43,
Fbxo46, Fbxo47, Fbxw10, Fbxw2, Fbxw20, Fbxw8, Fcrl1, Fdcsp, Fer1l5, Fer1l6, Fetub, Fezf2, Fgb, Fgf10, Fgfbp1, Fgfr1, Fgl1, Fkbp5, Fkbp8, Flg2, Flii, Flrt2, Flt4, Fmo3, Fmo4,
Fmr1nb, Fnbp4, Focad, Fosl2, Foxc2, Foxj3, Foxk1, Foxl1, Foxn3, FPGT-TNNI3K, Fpr1, Fpr2, Frat1, Fscb, Fsd2, Fshb, Fsip2, Fto, Fuca1, Fundc2, Fut8, Fuz, Fxr1, Fyb1, Fyn,
Fyttd1, G6pc1, Gabrg1, Gabrg2, Gabrr3, Gad1, Gadd45gip1, Gal3st3, Galnt5, Galr2, Gap43, Garre1, Gatad2b, Gc, Gba1, Gbp2, Gbp4, Gbp5, Gbp6, Gcg, Gdap1, Gen1, Get1, Gfap, Gga3, Ggcx,
Ggt5, Ghr, Gimap4, Gimd1, Ginm1, Gins3, Gja5, Gjb1, Gjd4, Gje1, Glb1, Glipr1, Glipr1l1, Glmn, Glo1, Glod4, Glod5, Glt6d1, Gltpd2, Glyat, Gmnc, Gnat3, Gnb5, Gng12, GNG5B,
Gnptab, Gnrh1, Gns, Golph3l, Golt1a, Gp2, Gp5, Gp6, Gpa33, Gpatch2, Gpm6a, Gpn1, Gpn3, Gpr171, Gpr174, Gpr18, Gpr183, Gpr22, Gpr75, GPR75-ASB3, Gpr85, Gprc5d, Gpx1, Gpx3, Grem2,
Grin3b, Grip2, Grk2, Grm5, Grxcr2, Gsc, Gsdmc, Gsta5, Gstk1, Gstz1, Gtf2a2, Gtf2e2, GTF2H2C, GTF2IRD2B, Gtpbp1, Gucy2f, Gzmb, Gzmk, H1f1, H2ab2, H2ac4, H2al3, H2ap, H2bc13, H2bc4,
H3c13, H3Y2, H4C15, Hagh, Hao2, Hapln1, Haus1, Haus3, Haus4, Haus5, Havcr1, Havcr2, HBE1, Hbq1a, Hbs1l, Hc, Hcfc1r1, Hcfc2, Henmt1, Heph, Hexa, Hexim2, Hey1, Hif1an, Hipk4,
HLA-DOB, Hmg20a, Hmgcl, Hmgcll1, Hmgcs1, Hmmr, Hmox2, Hnmt, Hnrnpc, Hook1, Hook2, Hormad2, Hoxa2, Hoxa4, Hoxa9, Hoxc6, Hp1bp3, Hs3st1, Hsbp1l1, Hscb, Hsd17b3, Hsd17b4, Hsd3b1, Hspa12b, Hspa9,
Hspb6, Hspe1, Htr1a, Htr2b, Huwe1, Hyou1, Iapp, Iars1, Ibsp, Ica1l, Icos, Id1, Idi1, Idi2, Ifi211, Ifi35, Ifi44, Ifit3, Ifna7, Ifnb1, Ifne, Ifnk, Ifrd1, Ift80, Ift81,
Ift88, Igfn1, Igip, Igsf6, Iho1, Il11ra1, Il13ra2, Il17d, Il17f, Il17rd, Il18, Il18rap, Il1rap, Il1rl1, Il21, Il22, Il34, Il36rn, Il7r, Immp2l, Impa1, Impg1, Ing3, Inhca, Inpp4a,
INS, Insl6, Ints10, Ints3, Intu, Ipmk, Ipo7, Iqcb1, Iqcf1, Iqcg, Iqcj, Iqcm, Iqgap3, Irag2, Irf2bp1, Isca1, Itga10, Itga4, Itga6, Itgad, Itgal, Itgax, Itgb3, Itgbl1, Itih2,
Itih4, Itm2c, Itpr3, Ivd, Jade1, Jagn1, Jam2, Jchain, Jhy, Jmjd1c, Kank3, Kansl1, Kat2b, Kat8, Katna1, Katnal1, Katnbl1, Kbtbd4, Kcnab1, Kcne1, Kcnh8, Kcnj13, Kcnj8, Kcnk2, Kcnn2,
Kctd1, Kctd15, Kctd18, Kctd4, Kctd5, Kdm2b, Kdm4c, Kdm5d, Kera, KHDC1L, KIAA0408, KIAA0586, KIAA1614, KIAA1958, Kif14, Kif20a, Kif20b, Kif2a, Kif3c, Kifap3, Kiss1, Klb, Klf17, Klhdc8b, Klhl24,
Klhl32, Klhl36, Klhl6, Klhl7, Klk1, Klkb1, Klrb1, Klrc1, Klrd1, Klrg1, Klrk1, Knl1, Knstrn, Kprp, Kptn, Krt222, Krt24, Krt25, Krt28, Krt33a, KRTAP10-11, KRTAP13-2, KRTAP13-3, Krtap27-1, Krtap3-3,
KRTAP4-12, KRTAP4-3, KRTAP4-5, KRTAP5-11, Ksr2, Kti12, Kxd1, L3mbtl4, Lamb3, Lamtor5, Lancl2, Laptm4a, Larp4, Larp6, Larp7, Lars1, Lce1m, Lcn8, Lcor, Ldlr, Leng8, Leo1, Lgals12, Lgals3, Lgi2,
Lhpp, Lhx9, Lig4, Lipf, Liph, Lipi, Lipm, Lipt2, Lman1, Lnx1, LOC107987479, LOC112694756, LPA, Lpar4, Lpar6, Lpin2, Lrguk, Lrig3, Lrp10, Lrr1, Lrrc10, Lrrc19, Lrrc2, Lrrc27, Lrrc3b,
Lrrc47, Lrrc49, Lrrc63, Lrrc66, Lrtm3, Lsm10, Lsm5, Luc7l, Lum, Lurap1l, Ly6g5b, Ly6g5c, LY6S, Ly9, Ly96, Lypla1, Lyrm2, Lyz1, Lzts1, M1ap, M6pr, Mab21l1, Macc1, Mad1l1, Magea10,
Mageb16, Mageb18, Mageb5, Mageb6-ps, MAGEC3, Magix, Malrd1, Malsu1, Manbal, Mansc1, Map3k19, Map4k1, Map9, Mapk14, Mapk1ip1l, Mapre2, Marcks, Mars1, Mat1a, Matcap2, Pcm1, MBD3L5, Mbl2, Mbnl1, Mboat4,
Mc2r, Mcm3, Mcoln1, Mcph1, Mcts1, Mdc1, Mdh1b, Med11, Med19, Med23, Med27, Med28, Med6, Med9, Medag, Mef2c, Megf10, Mei4, Meiosin, Melk, Meltf, Mep1b, Mest, Metap1, Metap2,
Metrn, Mettl22, Mettl24, METTL2B, Mettl9, Mfap1a, Mff, Mfsd12, Mgam2-ps, Mgat4c, Mgrn1, Mia3, Mindy4b-ps, Miox, MIURF, Mknk1, Mkrn2, Mlh3, Mlkl, Mlycd, Mmd2, Mmp12, Mmp13, Mmp25, Mmp27,
Mmrn1, Mogs, Morc3, Mpc1l, Mpeg1, Mpg, Mphosph8, Mplkip, Mpp4, Mppe1, Mpped2, Mpz, Mre11a, Mrgprd, Mrgprx1, Mrm3, Mrpl1, Mrpl13, Mrpl15, Mrpl16, Mrpl32, Mrpl35, Mrpl4, Mrpl40, Mrpl41,
Mrpl54, Mrps10, Mrps15, Mrps18a, Mrps18b, Mrps21, Mrps31, Mrps33, Mrps35, Mrps6, Mrps7, Ms4a2, Ms4a5, MS4A6A, Ms4a7, Msantd5, Msh2, Msn, Msr1, Msrb2, Mstn, Mt3, Mtap, Mtcl3, Mterf2,
Mtfmt, Mtfr2, Mtln, Mtmr2, Mtmr6, Mtmr7, Mtrex, Mtrf1, Mtrr, Mttp, Muc20, Mug2, Musk, Mybpc1, Myct1, Myef2, Myh1, Myh15, Myh7b, Myh8, Mylk4, Myo1e, Myo1h, Myo5b, Myo5c,
Myoc, Myog, Myrfl, N4bp2l2, Naa15, Nanos2, Nans, Napg, Nat8, Nbas, Nbdy, Ncam1, Ncapd2, Nckap1l, Ncoa3, Ncr1, Nde1, Ndst4, Ndufa12, Ndufaf1, Ndufb11, Ndufs3, Ndufs7, Neb, Nedd1,
Nedd4, Nedd9, Nek1, Nemf, Neu3, Neu4, Neurod2, Nfat5, Nrf1, Nfib, Nfkbie, Nfu1, Nfyc, Nhlh2, Nicn1, Nif3l1, Nipsnap3a, Nkap, Nkx2-5, Nkx3-1, Nlrp4e, Nlrp5, Nlrp9b, Nme5, Nme6,
Nme9, Nms, Nodal, Nol10, Nol12, Nop2, Nox4, Nphp1, Npr2, Nprl3, Npvf, Nqo2, Nrip2, Nrsn1, Nsfl1c, Nt5m, Ntaq1, Nucks1, Nudt1, Nudt7, Nuf2, Nup160, Nup205, Nup210l, Nup35,
Nup43, Nxt2, Oas1b, Oasl2, Ocel1, Odad2, Odad3, Odam, Ogfrl1, Ogn, Ogt, Olfm3, Olfm4, Olig3, Olr1, Omd, Opalin, Opn5, Oprm1, Or10a2, Or10a3, Or10a4, Or10ad1, OR10AG1, Or10c1,
Or10d3, OR10G2, Or10g3, Or10g6, Or10g9, OR10H2, OR10H3, Or10j5, Or10q1, Or10v1, Or10w1, Or10x1, Or10z1, Or11g2, Or11h4, Or11h7, OR12D3, Or13a1, Or13c3, Or13d1, Or13g1, OR13H1, Or13j1, OR14A2, OR14C36,
Or14j1, Or1b1, Or1j1, Or1j4, Or1n1, Or1n2, Or1s2, OR2A1, Or2a12, Or2a14, Or2a25, OR2A4, Or2ag2, OR2AJ1, OR2AK2, OR2AP1, Or2b11, Or2c1, Or2d2, Or2f2, Or2h1, Or2i1, OR2J2, Or2k2, Or2l13,
OR2L8, Or2t1, OR2T5, Or2t6, OR2T7, Or2v2, Or2w1, Or2w3, Or2y1, Or3a1, Or4a15, OR4A16, Or4a47, Or4b1, Or4c11, Or4c12, Or4c15, OR4C16, OR4C45, OR4C46, OR4C6, Or4d10, Or4d11, Or4d5, Or4e1,
Or4f15, Or4f17, OR4F29, Or4f6, Or4k1, Or4k15, Or4k2, Or4l1, Or4n5, Or4p4, Or4s2, OR4X2, Or51a7, Or51b4, Or51b6, Or51e2, Or51f1, Or51f2, Or51g1, Or51q1, OR51T1, OR51V1, Or52a5, Or52b2, Or52e4,
Or52e5, OR52E6, Or52h1, Or52j3, Or52k2, Or52n2, Or52n4, Or52n5, Or52r1, Or52w1, Or56a3, Or56a4, Or56b1, Or56b2, OR56B4, OR5AC2, Or5al1, Or5an1, Or5ap2, Or5ar1, Or5as1, Or5b12, OR5B2, Or5b21, Or5b3,
Or5c1, Or5d14, Or5d16, Or5d18, Or5d3, OR5F1, OR5H15, Or5i1, OR5J2, OR5K2, Or5k3, OR5K4, OR5L1, OR5M1, Or5m11, Or5m3, Or5m8, Or5m9, OR5P2, OR5P3, OR5T2, OR5T3, OR5W2, Or6b1, Or6c1,
Or6c2, Or6c3, Or6c6, Or6c65, Or6c70, Or6c74, Or6c75, Or6c76, Or6f1, Or6k2, Or6k3, Or6k6, Or6n2, Or6x1, OR7A17, OR7D4, OR7E24, OR7G1, OR7G2, OR7G3, Or8a1, Or8b12, Or8b3, Or8b8, Or8d1,
Or8d2, OR8G3, OR8G5, OR8H3, Or8i2, Or8j3, Or8k3, OR8K5, OR8U1, Or8u3, Or9a2, Or9g4, OR9G9, OR9H1, Or9i1, Or9k2, Or9q1, Or9q2, Orai2, Ormdl2, Osgepl1, Otc, Otol1, Otor, Otub2,
Otx2, Ovch2, Oxgr1, Oxnad1, P2ry10, P2ry14, Pabpc6, Pacs2, Pafah2, Pak1ip1, Pakap, Palld, Pam16, Pank3, Papola, Pappa, Pard3, Parp2, Pars2, Pbk, Pbxip1, Pcbd2, Pcdh10, Pcdh20, Pcdha1,
Pcdha10, Pcdha11, Pcdha12, Pcdha3, Pcdha4, Pcdha5, Pcdha8, Pcdha9, Pcdhac1, Pcdhac2, Pcdhb1, Pcdhb12, Pcdhb16, Pcdhb2, Pcdhb3, Pcdhb4, Pcdhb5, Pcdhga11, Pcdhga12, Pcdhga3, Pcdhga5, Pcdhga7, Pcdhga8, Pcdhga9, Pcdhgb1,
Pcdhgb2, Pcdhgb5, Pcdhgc3, Pcgf1, Pclaf, Pcyt1b, Pdcl2, Pdcl3, Pde4d, Pdgfd, Pdhx, Pdpk1, Pdss1, Pdxp, Pecam1, Peli2, Pepd, Percc1, Pfkm, Pfn4, PGAM4, Pgap1, Pgghg, Phactr1, Phb1,
Pheta1, Phex, Phf10, Phf11, Phip, Phkg1, Phospho2, Phox2b, Phyhipl, Pi15, Pi16, Pi4k2a, Pibf1, Pick1, Pif1, Pigb, Pigk, Pigs, Pigt, Pigu, Pih1d1, Pik3c2g, Pik3c3, Pik3cg, Pja1,
Pkig, Pla1a, Pla2g1b, Pla2g4c, Plac8, Pld3, Plekhb2, Plekhm1, Plet1, Plin4, Plk4, Plpp3, Plppr2, Pls1, Plscr1, Plscr5, Plxdc2, Plxna2, Pm20d1, Pmch, Pmel, Pmepa1, Pmp2, Pmpcb, Pnisr,
Pnma8a, Pnpla3, Pnpt1, Pnrc1, Poc1a, Poc5, Pole2, Poln, Polr1b, Polr1e, Polr1f, Polr1g, Polr3b, Polr3e, Pot1a, Potefam1, Pou2f3, Pou3f4, Pp2d1, PPAN-P2RY11, Ppargc1a, Ppil1, Ppm1a, Ppp1cb, Ppp1r10,
PPP1R2B, Ppp1r3a, Ppp1r42, Ppp4r3c1, Ppp5c, Ppp6r2, PRAMEF7, Prdm5, Prdx5, Prim2, Prkab1, Prkcq, Prkcsh, Pkd1, Prl, Prmt2, Prom1, Proser3, Proz, Prpf40b, Prpf4b, Prr14, PRR23B, Prr27, Prr32,
Prr9, Prss2, Prss21, Prss27, Prss53, Prss57, Prss58, Prtg, Prune1, Pskh1, Psma2, Psma5, Psma6, Psma7, Psmb2, Psmc1, Psmc3, Psmc6, Psmd11, Psmd14, Psme1, Psme4, Pstpip2, Ptdss2, Ptgs1,
Ptgs2, Ptp4a1, Ptp4a2, Ptpre, Ptprq, Ptprr, Ptpru, Pttg1ip2, Pxdn, Pmp22, Pxt1, Pzp2, Qpct, Qtrt2, R3hcc1l, Rab18, Rab30, Rab39b, Rab3gap1, Rab4a, Rab6a, Racgap1, Rad17, Rad18, Rad21l,
Rad51ap2, Rad51b, Rad52, Radx, Rap2b, Rarb, RASA4B, Rasal3, Rasgrf2, Rasl11a, Rbbp6, Rbbp8, Rbbp9, Rbfa, Rbm11, Rbm19, Rbm27, Rbm8a, Rbms2, Rbmxl1, RBMY1D, Rbsn, Rcan2, Rcbtb2, Rdh12,
Rdh16, Rdm1, Rdx, REG1B, Rep15, Retn, Rexo5, RFPL4AL1, Rfx8, Rfxank, RGL4, Rgma, Rgs1, Rgs18, Rgs20, Rgs21, Rhag, Rhbdd1, Rhbdf2, Rhog, Rimkla, Rassf4, Rint1, Riok2, Ripply2,
Rita1, Rlig1, Rmdn1, Rmdn2, Rmi2, Rnase6, Rnase9, Rnaseh2b, RNASET2, RNF113A, Rnf122, Rnf17, Rnf212, Rnf43, Rnf7, Rnft2, Rnls, Rnpc3, Ros1, Rp9, Rpap1, Rpap2, Rpf1, Rpf2, Rpgrip1,
Rpgrip1l, Rpl22l1, Rpl27, Rpl28, Rpl29, Rpl3, Rpl35a, Rpl36, Rpl37a, Rpl5, Rpl6, Rplp1, Rplp2, Rprml, Rps19bp1, Rps27l, Rptn, Rragb, Rrs1, Rsbn1, Rsl1d1, Rsph4a, Rtl3, Rtraf, Rttn,
Rubcn, Rufy1, Runx2, Rwdd3, Rxfp1, S100a2, S100a9, S100g, S1pr1, Sack1d, Sacs, Sall2, Samd3, Samd9l, Samm50, Samsn1, Sar1b, Saraf, Sarnp, Satb2, Saxo5, Cd36, Scd1, Scel, Scfd1,
Scg2, Schip1, Scin, Scml2, Scml4, Scn2a, Scn3a, Scn4a, Scrn2, Sdcbp2, Sdf2, Sdr16c5, Sdr9c7, Sec16b, Sec23a, Sec23b, Sec24a, Sec31a, Sec62, Secisbp2l, Selenbp1, Selenon, Sema3a, Senp2, Sepsecs,
Septin11, Septin14, Serbp1, Sergef, Serinc2, SERPINA1, Serpina12, Serpina1f, SERPINA3, Serpina7, Serpinb10, Serpinb12, Serpinb13, Serpinb2, SERPINB3, Serpinb5, Serpinb6a, Serpinb7, Serpinb8, Serpinb9, Serpini2, Sertm2, Setd6, Sez6, Sf3b5,
Sfi1, Sfmbt2, Sfpq, Sfswap, Sft2d1, Sgcz, Sgf29, Sgk1, SGO2, Sh2d1b1, Shcbp1, Shld3, Shoc1, Shroom1, Siah3, Siglecl1, Sil1, Sipa1l2, Sirpb1a, Skida1, Slc10a2, Slc13a1, Slc14a2, Slc15a5, Slc16a4,
Slc16a7, Slc17a3, Slc17a4, Slc17a6, Slc19a1, Slc1a3, Slc1a7, Slc22a6, Slc22a8, SLC22A9, Slc24a4, Slc25a14, Slc25a19, Slc25a20, Slc25a26, Slc25a31, Slc25a32, Slc25a38, Slc25a42, Slc25a43, Slc25a46, Slc25a53, Slc26a3, Slc26a8, Slc28a1,
Slc28a2, Slc29a1, Slc2a7, Slc31a2, Slc34a2, Slc35a2, Slc35f6, Slc35g1, Slc38a1, Sat2, Slc39a1, Slc39a10, Slc39a12, Slc39a3, Slc43a1, Slc48a1, Slc4a10, Slc4a9, Rft1, Slc52a3, Slc5a3, SLC60A2, Slc61a1, Slc6a19, Slc6a2,
Slc6a20b, Slc6a5, Slc7a13, Slc9a4, SLC9C2, SLCO1A2, SLCO1B1, SLCO6A1, SLFN12L, Slit2, Slitrk6, Sltm, Smarcad1, Smarcal1, Smc4, Smc6, Smg5, Smim10l3, Smim15, Smim17, Smim18, Smim26, Smim30, Smim31, Smim44,
Smim45, Smox, Smpdl3a, Smpx, Smu1, Snapc1, Snca, Sncaip, Snd1, Snn, Snrnp27, Snrnp35, Snrnp48, Snrpd2, Snrpn, Snx16, Snx2, Snx21, Snx4, Sostdc1, Sox6, Sp8, Spag11a, Spag16, Spag6,
Spam1, Spart, Spata13, Spata16, Spata17, SPATA31F1, Spata31h1, Spata46, Spata6l, Spata9, Spats2l, Spcs2, Spcs3, SPDYE21, SPIN2B, Spink1, Spink13, Spink14, Spink2, Spink5, Spink7, Spink8, SPINK9, Spint4, Spmip11,
Spop, Sppl2a, Spring1, Sptssb, Sqor, Srarp, Srek1ip1, Srl, Srp54a, Srpk2, Srsf1, Ssr2, SSX4B, ST20-MTHFS, St6gal2, Stambpl1, Stap1, Stard5, Stard7, Steep1, Stk32a, Ston2, Strc, Strit1, Stx19,
Stx8, Styx, Sub1, Sucla2, Suclg1, Sufu, Sulf1, Sult1b1, SULT1C4, Sult1e1, Sult2a1, Supt16, Supt3, Supt6, Susd6, Swap70, Sycp2, Sycp3, Syn2, Syngr1, Synpo2, Syt12, Syt16, Syt4, Sytl2,
Sytl5, Taar5, TAAR8, Tacc1, Taco1, Tada2a, Taf1b, Taf5, Taf7, Taf9, Tagap, Tango6, Tarm1, TAS2R10, TAS2R13, Tas2r139, TAS2R14, Tas2r142-ps5, Tas2r146-ps1, TAS2R4, TAS2R41, Tax1bp1, Tbc1d1, Tbc1d12, Tbc1d19,
Tbc1d20, Tbc1d23, Tbc1d9b, Tbca, Tbpl2, Tcea1, Tceal6, Tceal7, Tcerg1, Tchh, Tchhl1, TCL1B, Tcp1, Tdg, Tdo2, Tdrd12, Tecrl, Tefm, Telo2, Tenm4, Polk, Tes, Tesk2, Tex13d, Tex19.1,
Tex28, Tex29, Tex36, Tex47, Tfb1m, Tfeb, Tfec, Tfpi2, Tgm5, Tgm7, Thada, Themis, Thnsl1, Thoc1, Thoc2, Thtpa, Thumpd3, Tigd2, Timm10, Timm17a, Timm22, Timm9, Tinag, Tlcd4, Tlr1,
Tlr4, Tlr6, Tlr7, Tlr8, Tm4sf19, Tm4sf4, Tm9sf4, Tmc3, Tmco6, Tmed2, Tmed9, Tmem106a, Tmem106c, Tmem116, Tmem120b, Tmem128, Tmem167, TMEM191B, Tmem207, Tmem212, Tmem213, Tmem214, Tmem217, Tmem225, Tmem236,
Tmem252, Tmem260, Tmem35b, Tmem41b, Tmem45a, Tmem52, Tmem53, Tmem54, Tmem62, Tmem63c, Tmem69, Tmem70, Tmem71, Tmem79, Tmem81, Tmem86b, Tmem87b, Tmem94, Tmigd1, Tmigd3, Tmppe, Tmprss11a, Tmprss11d, Tmprss11f, Tmprss5,
Tmt1a, Tmx2, Tnfrsf11b, Tnfrsf14, Tnfrsf21, Tnfrsf4, Tnfsf14, Tnfsf15, Tnfsf4, Tnk2, Top1, Top3b, Topbp1, Tor1b, TP63, Tpbg, Tpd52l2, Tph1, Tpp2, Tpst1, Tpst2, Tram1l1, Trappc13, Trappc3l, Trappc6a,
Trappc6b, Trat1, Trdn, Trem2, Treml2, Trim10, Trim24, Trim26, Trim31, Trim43b, Trim5, Trim52, Trim58, TRIM6-TRIM34, Trim69, Trnt1, Troap, Trp53, Trp53rkb, Trpm6, Tsen15, Tshb, Tslp, Tspyl4, Ttc23,
Ttc29, Ttc32, Ttf1, Tti2, Ttll1, Ttll4, Ttll9, Ttpal, Ttr, Ttyh2, Tub, TUBA3C, Tubg2, Tubgcp5, Tusc2, Tusc3, Twf1, Twnk, Txk, Tyms, Ubald2, Ubap1, Ubap1l, Ube2a, Ube2c,
Ube2v2, Ubl5, Ubr3, Ubxn11, Ubxn2b, Ubxn4, Uchl3, Ucma, Ufc1, Ufl1, Ugt1a6a, Ugt1a7c, Ugt2a1, Ugt2a2, Ugt2a3, Unc93a, Uncx, Ung, Uqcrb, Uqcrc1, Urm1, Ush2a, Usp13, Usp2, Usp32,
Usp44, Utp23, Uxt, Vac14, Vamp4, Vangl2, Vapb, Vdr, Vegfd, VN1R4, VN1R5, Vpreb1a, Vps13c, Vps36, Vps39, Vps41, Vps72, Vsnl1, Vwa5a, Vwa8, Vwf, Vxn, Wapl, Wars2, Wdr20,
Wdr27, Wdr38, Wdr48, Wdr76, Wee2, Wfdc11, Wnt8a, Wscd2, Wt1, Xbp1, Xcl1, Xiap, Xirp2, Xkrx, Xpo6, Xrcc2, Xrcc5, Xrn1, Xylb, Ybey, Yif1b, Yipf4, Yipf6, Ypel1, YY1AP1,
Zbbx, Zbtb12, Zbtb17, Zbtb7a, Zc3h6, Zc3hc1, Zcchc13, Zcchc2, Zcchc9, Zcwpw2, Zdhhc1, Zdhhc18, Zfand3, Zfhx2, Zfhx4, Zfp146, Zfp212, Zfp239, Zfp3, Zfp30, Zfp329, Zfp354c, Zfp382, Zfp385b, Zfp426,
Zfp445, Zfp474, Zfp536, Zfp541, Zfp57, Zfp638, Zfp652, Zfp711, Zfp74, Zfp750, Zfp775, Zfp804a, Zfyve19, Zfyve27, Zkscan1, Zkscan5, Zkscan8, ZNF121, ZNF174, ZNF180, ZNF226, ZNF233, ZNF25, ZNF266, ZNF317,
ZNF34, ZNF384, ZNF397, ZNF429, ZNF475, ZNF510, ZNF606, ZNF724, ZNF778, ZNF780A, ZNF791, Znf83, ZNF845, ZNF850, ZNF892, Znhit2, Zpld1, Zpr1, Zranb1, Zranb2, Zscan25, Zscan5b, Zswim8
